FGFR2c Ligand Binding And Activation R-HSA-190375
Homo sapiens, Enrichr library Reactome 2022

Set type: genes taking part in a curated pathway
Resource: https://reactome.org/download-data

Genes (13):
- FGF1 (fibroblast growth factor 1)
- FGF13 (fibroblast growth factor 13)
- FGF16 (fibroblast growth factor 16)
- FGF17 (fibroblast growth factor 17)
- FGF18 (fibroblast growth factor 18)
- FGF20 (fibroblast growth factor 20)
- FGF23 (fibroblast growth factor 23)
- FGF4 (fibroblast growth factor 4)
- FGF5 (fibroblast growth factor 5)
- FGF6 (fibroblast growth factor 6)
- FGF8 (fibroblast growth factor 8)
- FGF9 (fibroblast growth factor 9)
- FGFR2 (fibroblast growth factor receptor 2)
